Organism: Homo sapiens
Source: Gene Ontology annotations
Aspect: biological process
Evidence codes: IDA direct assay; IEA electronic annotation; ISS sequence or structural similarity

Genes annotated directly (4):
- WNT7B (Wnt family member 7B): involved in, ISS
- TCF21 (transcription factor 21): involved in, ISS
- BMP4 (bone morphogenetic protein 4): acts upstream of or within, IDA PMID:8674409
- SOX11 (SRY-box transcription factor 11): involved in, ISS; IEA

Further genes annotated to more specific terms (7):
FGFR2 NKX2-1 CTSZ CELSR1 TBX2 FGF10 CTSH

GO term: lung morphogenesis
The process in which the anatomical structures of the lung are generated and organized.
Identifier: GO:0060425
Parent terms: is a animal organ morphogenesis; part of lung development
Child terms with annotated genes: epithelial tube branching involved in lung morphogenesis (8); lung lobe morphogenesis (1); epithelial cell proliferation involved in lung morphogenesis (1)
